Organism: Homo sapiens
Source: GenCC gene-disease validity submissions

Genes (2):
- KCTD17 (potassium channel tetramerization domain containing 17): supportive (autosomal dominant, Orphanet) PMID:25983243
- SGCE (sarcoglycan epsilon): supportive (autosomal dominant, Orphanet)

Disease: myoclonus-dystonia syndrome
Identifier: MONDO:0000903
